Organism: Homo sapiens
Source: Enrichr library NCI-60 Cancer Cell Lines
Set type: genes highly expressed in a cancer cell line relative to other lines
Resource: http://biogps.org/downloads/

Genes (621):
AAAS, AAK1, ABCB11, ABHD6, ABTB2, ACACB, ACO2, ACOT7, ACOT8, ACP5, ACTR1B, ACY1, ADAMTS8, ADCK2, ADCY3, ADGB, ADSL, AGBL2, AGK, AIP, AKR7A3, ALAD, ALG3, ALG9, ANGPTL7,
ANKFY1, ANP32CP, ANTXR1, AP1S1, AP1S2, APBB1, APEH, APEX2, APH1A, APOBEC3B, APOBEC3C, APOO, ARAP1, ARNT2, ART3, ASAH1, ASB6, ASIC1, ASIC4, ASPA, ATOSB, ATXN3L, AURKAIP1, AURKC, AVPR1A,
B4GALT7, BABAM1, BACE2, BBLN, BCHE, BCKDK, BCS1L, BEST1, BFAR, BIN3, BRDT, BTBD18, BUB1, C11orf24, C1orf56, CA14, CACNA1G, CAD, CAMK1G, CAPN3, CASS4, CBR1, CBR3, CBX6, CCDC22,
CD320, CDC14A, CDK16, CDK5, CENPM, CFHR5, CFTR, CIAO1, CIAO2B, CIITA, CLCA4, CLCN7, CLDN5, CLEC10A, CLN3, CLPB, CLTA, CLUH, CNPPD1, COG7, COL9A1, COMMD4, COQ8B, COX5B, COX7A2,
COX7B, COX7C, COX8A, CPN1, CRIP2, CRX, CSHL1, CSPG4, CTAG2, CTBP2, CTNS, CTSF, CTSZ, CUL7, CYB561D2, CYB5R2, CYC1, CYLD, CYP27A1, CYP3A4, CYRIB, DAAM2, DALRD3, DCPS, DCTN3,
DDT, DELE1, DERL2, DEXI, DGAT1, DHPS, DHRS1, DMP1, DNAL4, DND1, DNPEP, DNPH1, DPF3, DPM2, DR1, DUSP4, DUT, DVL2, DYNC1I1, ECM1, ECSIT, EDEM2, EDNRB, EEF2KMT, EFHC2,
EIF2B5, EIF3G, ELK1, ELN, ELOA, ELP5, EMC3, ENPP2, EPOR, ERGIC3, ESRRA, ESS2, ETV4, ETV5, EXOC7, EXOSC4, FAHD2A, FAM110D, FAM13C, FAM174B, FAM53B, FAM86B1, FAM86C1P, FARP2, FARSA,
FASTKD4, FCGR1BP, FCGR2A, FCMR, FDX1, FETUB, FGD1, FKBP15, FLT1, FLT3LG, FN3KRP, FNTB, FOXRED2, FPR1, FSTL4, FXR2, GAB2, GAL3ST4, GALE, GATB, GCDH, GCFC2, GDF11, GDPD5, GEMIN4,
GET3, GFM1, GFUS, GGA1, GGCX, GHRHR, GIPC1, GJB1, GM2A, GOT1, GPAA1, GPN2, GPR143, GPRC5B, GPS1, GSDMD, GSN, GSTK1, GSTM4, GSTO1, GSTT2, GTPBP1, GTSE1, GYG2, GYPC,
GYS1, H4C11, HACL2, HAUS7, HCG4, HCG9, HCRTR1, HDHD5, HDLBP, HEMK1, HFE, HIBCH, HIGD2A, HMG20B, HMGXB3, HMOX2, HOXD13, HPS1, HPS5, HSD17B10, HTR7, HTRA2, IDH3G, IFNA8, IFNB1,
IKZF3, IMP4, IMPDH1, ING4, INPP5K, INTS11, INTS5, INTS9, IP6K1, ISOC2, ITFG2, ITGB1BP2, ITPK1, JRK, KCNC2, KCNS3, KIF1C, KIF3C, KLHDC3, KPTN, KRT85, L1TD1, L3MBTL1, LAMA4, LBX1,
LDB3, LEPROTL1, LETM1, LINC00216, LOC100131298, LOC100287927, LOC392555, LOC645961, LOC92249, LPXN, LRRC47, LYPLA2, LYPLA2P1, LZTS1, M6PR, MAFF, MAGEA12, MAGEA3, MAGEA5P, MAGEA6, MAP2K5, MAP3K11, MAP3K3, MAP3K6, MCF2,
MCM3AP, MDH1, MFAP3L, MGRN1, MIEF1, MLF2, MLL4, MMRN2, MNT, MOCS1, MON1B, MOSPD3, MPDU1, MPG, MPP2, MREG, MRPL34, MRPL35, MRPS11, MRPS18A, MRPS30, MS4A2, MSRB2, MTG1, MTMR14,
MTMR7, MUC7, MUL1, MUSK, MYBBP1A, MYH2, MYO9B, NAA60, NAGA, NARS2, NAV3, NCLN, NDRG1, NDRG2, NDUFB2, NDUFB4, NDUFB5, NDUFB7, NDUFS3, NECAB3, NFS1, NOL10, NOL4, NOL6, NOX1,
NOX3, NPBWR2, NPRL2, NPVF, NR0B1, NR1H2, NR4A1, NRP2, NTAN1, NTHL1, NUBP2, OBSL1, OR7E37P, OSBPL10, OXLD1, P2RX3, PARVB, PASK, PCDH11X, PCDHB12, PCIF1, PCOTH, PCSK6, PDE4DIP, PDE6D,
PDE7B, PDK3, PEX14, PEX19, PEX26, PFDN6, PHAF1, PHB2, PHF8, PHLDA2, PHLDB1, PIGF, PIGO, PIK3CB, PIMREG, PIP5K1B, PIR, PJA1, PKNOX2, PLCG1, PLD1, PLD2, PLEKHM2, PLOD3, PLP1,
PLPP2, PLSCR1, PLSCR3, PMF1, PML, PMPCA, PNLIPRP2, POLA2, POLDIP3, POLR3D, POU3F1, PPM1F, PPP1R11, PPP2R2B, PPP2R5B, PPP2R5D, PPT2, PREP, PRKCD, PRMT2, PRPF8, PRR7, PRSS50, PSG11, PTCD1,
PTCH1, PTGDR, PTPN18, PTTG1, PTTG3P, PURG, PXMP4, PYGB, QDPR, RAB11B, RAB27A, RAB38, RAB40A, RALGAPA1, RALGPS1, RALY, RAVER2, RBMXL2, RER1, RETREG2, RFNG, RHOT2, RIPK4, RIPOR2, RMND5B,
RNASEH2A, RNF123, RNF130, RNF14, RNF167, RNPEPL1, ROPN1B, RPAP1, RPL39L, RPS6KA2, RRN3P1, RRP7A, RRP8, RTF2, RUSF1, RXRB, RXRG, SAMM50, SAP30L, SCAMP3, SCARB1, SCLY, SCTR, SEC61A1, SERPINB13,
SFTPB, SFXN3, SGCD, SGSM2, SGSM3, SH2B1, SH3GL1, SHPK, SHQ1, SIGLEC8, SKIC2, SKIC8, SKIL, SLC15A1, SLC17A5, SLC1A4, SLC25A11, SLC25A12, SLC25A44, SLC25A5, SLC35A2, SLC37A4, SLC38A7, SLC39A1, SLC41A3,
SLC43A3, SLC52A2, SLC5A4, SLC67A1, SLC67A1-AS, SLC6A8, SLC9A7, SLCO4A1, SMOX, SNTA1, SNU13, SNUPN, SNX1, SORBS1, SOX10, SPATA2, SPATA6, SPG21, SPINT3, SPN, SPSB1, SPTAN1, SREBF2, SRPRA, SRY,
SSR2, ST3GAL4, ST3GAL6, STIMATE, STK10, STOML1, STX10, STX7, SUCLG1, SUN2, SVIL, SYDE1, SYNE3, SZRD1, TADA3, TAF1C, TBC1D16, TBC1D22A, TEKT2, TELO2, TEX261, TEX264, TFG, THEM6, THRA,
TIMM17A, TK1, TLE1, TMEM109, TMEM115, TMEM164, TMEM177, TMEM8B, TMX2, TNFRSF14, TNFRSF25, TNFSF8, TNNI1, TNS2, TRAF3IP2, TRAPPC12, TRIM2, TRIM26, TRIM27, TRIM32, TRIM48, TRIOBP, TRMT2A, TRPM3, TSC2,
TSC22D4, TSPAN14, TSPAN4, TSPAN9, TSPO, TSR3, TTC31, TTI2, TUB, TUBB1, TUBB4A, TUFM, TULP1, TWF2, TXN2, TYRO3, TYW2, UBIAD1, UBTD1, UNC45A, UNC93A, URM1, USE1, USP19, VAX2,
VIPR2, VKORC1, VPS13C, VPS26C, VPS33B, WDR18, WDR46, WDR91, WRAP73, YIPF2, YIPF3, YJU2B, YWHAE, ZFPL1, ZIC1, ZMYM3, ZNF174, ZNF473, ZNF710, ZNF79, ZNHIT1

Set: MDA MB435
